MOCLOBEMIDE
Homo sapiens, Probes & Drugs

Targets (6):
- ALDH1A1 (aldehyde dehydrogenase 1 family member A1): biochemical pActivity 4.35
- CD274 (CD274 molecule): biochemical pActivity 5.41
- HTR1A (5-hydroxytryptamine receptor 1A): biochemical pActivity 5.3
- KCNH2 (potassium voltage-gated channel subfamily H member 2): biochemical pActivity 4.1
- MAOA (monoamine oxidase A): antagonist
- MAOB (monoamine oxidase B): inhibitor, antagonist; biochemical pActivity 5.97; cellular pActivity 5.87
